# CCL8

Organism: Homo sapiens
Source: Harmonizome dataset DGIdb Drug Targets 2026
Set type: drug
Association: protein-drug associations by data aggregation and curation
Measurement: association by data aggregation

chemokine (C-C motif) ligand 8. This antimicrobial gene is one of several chemokine genes clustered on the q-arm of chromosome 17. Chemokines form a superfamily of secreted proteins involved in immunoregulatory and inflammatory processes. The superfamily is divided into four subfamilies based on the arrangement of N-terminal cysteine residues of the mature peptide. This chemokine is a member of the CC subfamily which is characterized by two adjacent cysteine residues. This cytokine displays chemotactic activity for monocytes, lymphocytes, basophils and eosinophils. By recruiting leukocytes to sites of inflammation this cytokine may contribute to tumor-associated leukocyte infiltration and to the antiviral state against HIV infection. [provided by RefSeq, Sep 2014] (NCBI Entrez Gene Database, 6355)

Genes (5):
CCR8 CCR1 CCR3 CCR2 CCR5

Link: https://dgidb.org/results?searchType=drug&searchTerms=CCL8
